GO term: mitochondria-nucleus signaling pathway
Species: Mus musculus
Database: Gene Ontology annotations
Description: The series of molecular signals that forms a pathway of communication from the mitochondria to the nucleus and initiates cellular changes in response to changes in mitochondrial function.
Identifier: GO:0031930
Synonyms: mitochondria-nucleus signal transduction; mitochondrial signaling pathway; mitochondrial signalling pathway; retrograde response
Parent terms: is a intracellular signal transduction
Aspect: biological process
Evidence codes: IDA direct assay

Genes annotated directly (1):
- Slc25a33 (solute carrier family 25, member 33): involved in, IDA PMID:17596519
